Disease: Marfan syndrome
Species: Rattus norvegicus
Database: Rat Genome Database disease ontology annotations
Description: A connective tissue disease that is characterized by tall stature, elongated extremities, mitral valve prolapse, aortic dilatation, aortic dissection, and subluxation of the lens.
Identifier: DOID:14323
Synonyms: Marfan's syndrome; Marfans syndrome; Marfan syndrome, type I; MFS; MFS1
Parent terms: is a bone development disease; is a congenital heart disease; is a syndrome; is a aortic disease; is a eye disease; is a genetic disease; is a Multiple Abnormalities
Child terms with annotated genes: Loeys-Dietz syndrome (12); syndromic X-linked intellectual disorder Lujan-Fryns-type (1); Marfan Syndrome Type 2 (2); Marfanoid Hypermobility Syndrome (5); Marfan Lipodystrophy Syndrome (1); Marfanoid Mental Retardation Syndrome, Autosomal (61); Shprintzen-Goldberg Craniosynostosis (3); Marfan Syndrome, Autosomal Recessive (1); INTELLECTUAL DEVELOPMENTAL DISORDER, X-LINKED, SYNDROMIC, HACKMANN-DI DONATO TYPE (1)
Evidence codes: ISO sequence orthology; ISS sequence or structural similarity

Genes annotated directly (26):
- Acta2 (actin alpha 2, smooth muscle): ISO from ClinVar PMID:20689142
- Cat (catalase): ISO from CTD PMID:25101153
- Col11a1 (collagen type XI alpha 1 chain): ISO from ClinVar PMID:25741868
- Col1a2 (collagen type I alpha 2 chain): ISO from ClinVar PMID:15172002
- Col3a1 (collagen type III alpha 1 chain): ISO from ClinVar PMID:25741868
- Col5a2 (collagen type V alpha 2 chain): ISO from ClinVar PMID:25741868
- Col9a1 (collagen type IX alpha 1 chain): ISO from ClinVar PMID:25741868
- Fbn1 (fibrillin 1): ISO from OMIM; ISO from ClinVar PMID:10085138; ISO from ClinVar PMID:10090557; 51 more | severity, ISO PMID:26787436 | treatment, ISO PMID:25613431
- Fbn2 (fibrillin 2): ISO from ClinVar PMID:16677079
- Flna (filamin A): ISO from ClinVar PMID:28492532
- Lamc1 (laminin subunit gamma 1): ISO from CTD PMID:25101153
- Ltbp2 (latent transforming growth factor beta binding protein 2): ISO from ClinVar PMID:19361779
- Mmp12 (matrix metallopeptidase 12): ISO PMID:16820601
- Mmp14 (matrix metallopeptidase 14): ISO PMID:16820601
- Mmp2 (matrix metallopeptidase 2): ISO PMID:16820601; ISO from CTD PMID:18178469 | treatment, ISO PMID:18178469
- Mmp9 (matrix metallopeptidase 9): ISO from CTD PMID:18178469 | treatment, ISO PMID:18178469
- Mus81 (MUS81 structure-specific endonuclease subunit): ISS from MouseDO
- Myh11 (myosin heavy chain 11): ISO from ClinVar PMID:17666408
- Mylk (myosin light chain kinase): ISO from ClinVar PMID:25741868
- Nos2 (nitric oxide synthase 2): ISO from CTD PMID:25101153
- Notch1 (notch receptor 1): ISO from ClinVar PMID:15472075
- Sod1 (superoxide dismutase 1): ISO from CTD PMID:25101153
- Sod2 (superoxide dismutase 2): ISO from CTD PMID:25101153
- Tgfbr1 (transforming growth factor, beta receptor 1): ISO from ClinVar PMID:16596670
- Tgfbr2 (transforming growth factor, beta receptor 2): ISO from ClinVar PMID:11212236; ISO from CTD PMID:15235604; ISO from ClinVar PMID:16791849 | susceptibility, ISO PMID:15235604
- Timp2 (TIMP metallopeptidase inhibitor 2): ISO PMID:16820601

Further genes annotated to more specific terms (72):
- Abca3 (ATP binding cassette subfamily A member 3)
- Acox1 (acyl-CoA oxidase 1)
- Amfr (autocrine motility factor receptor)
- Apob (apolipoprotein B)
- Arid1a (AT-rich interaction domain 1A)
- Arid1b (AT-rich interaction domain 1B)
- Asxl3 (ASXL transcriptional regulator 3)
- Atp1a1 (ATPase Na+/K+ transporting subunit alpha 1)
- Atxn2l (ataxin 2-like)
- B3glct (beta 3-glucosyltransferase)
- Bcl11a (BCL11 transcription factor A)
- Begain (brain-enriched guanylate kinase-associated)
- Cdh5 (cadherin 5)
- Cers2 (ceramide synthase 2)
- Chd3 (chromodomain helicase DNA binding protein 3)
- Chd8 (chromodomain helicase DNA binding protein 8)
- Cic (capicua transcriptional repressor)
- Cit (citron rho-interacting serine/threonine kinase)
- Cldn11 (claudin 11)
- Cnp (2',3'-cyclic nucleotide 3' phosphodiesterase)
- Col6a3 (collagen type VI alpha 3 chain)
- Crebbp (CREB binding lysine acetyltransferase)
- Ddx3x (DEAD-box helicase 3, X-linked)
- Dkk3 (dickkopf WNT signaling pathway inhibitor 3)
- Dlg4 (discs large MAGUK scaffold protein 4)
- Dscaml1 (DS cell adhesion molecule-like 1)
- Dsp (desmoplakin)
- Efemp1 (EGF-like fibulin extracellular matrix protein 1)
- Ehmt1 (euchromatic histone lysine methyltransferase 1)
- Emilin3 (elastin microfibril interfacer 3)
- Fkbp8 (FKBP prolyl isomerase 8)
- Gabra1 (gamma-aminobutyric acid type A receptor subunit alpha 1)
- Glt8d2 (glycosyltransferase 8 domain containing 2)
- Kcnb1 (potassium voltage-gated channel subfamily B member 1)
- Kifbp (kinesin family binding protein)
- Med12 (mediator complex subunit 12)
- Med13l (mediator complex subunit 13L)
- Mtrex (Mtr4 exosome RNA helicase)
- Nek9 (NIMA-related kinase 9)
- Neu3 (neuraminidase 3)
- Nf2 (NF2, moesin-ezrin-radixin like (MERLIN) tumor suppressor)
- Nfib (nuclear factor I/B)
- Nfix (nuclear factor I X)
- Nkap (NFKB activating protein)
- Ntmt2 (N-terminal Xaa-Pro-Lys N-methyltransferase 2)
- Nup205 (nucleoporin 205)
- Picalm (phosphatidylinositol binding clathrin assembly protein)
- Pkd1l2 (polycystin 1 like 2)
- Pnpla6 (patatin like domain 6, lysophospholipase)
- Ralgapb (Ral GTPase activating protein non-catalytic subunit beta)
- Ranbp10 (RAN binding protein 10)
- Sack1h (scaffolding CK1 anchoring protein H)
- Scn2a (sodium voltage-gated channel alpha subunit 2)
- Sidt1 (SID1 transmembrane family, member 1)
- Ski (Ski proto-oncogene)
- Slc6a1 (solute carrier family 6 member 1)
- Smad2 (SMAD family member 2)
- Smad3 (SMAD family member 3)
- Spag9 (sperm associated antigen 9)
- Stk11 (serine/threonine kinase 11)
- Taf1 (TATA-box binding protein associated factor 1)
- Tapbpl (TAP binding protein-like)
- Tbr1 (T-box brain transcription factor 1)
- Tgfb2 (transforming growth factor, beta 2)
- Tgfb3 (transforming growth factor, beta 3)
- Tmpo (thymopoietin)
- Tpcn2 (two pore segment channel 2)
- Wscd2 (WSC domain sialate O sulfotransferase 2)
- Zbtb18 (zinc finger and BTB domain containing 18)
- Zbtb20 (zinc finger and BTB domain containing 20)
- Zbtb46 (zinc finger and BTB domain containing 46)
- Zeb2 (zinc finger E-box binding homeobox 2)
